Set: SARS-CoV-2 Targets Host Intracellular Signaling And Regulatory Pathways R-HSA-9755779
Species: Homo sapiens
Database: Enrichr library Reactome 2022
Set type: genes taking part in a curated pathway
Resource: https://reactome.org/download-data

Genes (13):
AKT1 AKT2 AKT3 CAV1 HOXC13 PDPK1 REXO2 YWHAB YWHAE YWHAG YWHAH YWHAQ YWHAZ
